# Glucagon signaling pathway

Organism: Homo sapiens
Source: miEAA, KEGG mature

microRNAs (1346):
hsa-miR-543, hsa-miR-4733-3p, hsa-miR-5579-3p, hsa-miR-1264, hsa-miR-4518, hsa-miR-4675, hsa-miR-4757-3p, hsa-miR-26b-5p, hsa-miR-1302, hsa-miR-4659a-3p, hsa-miR-4680-5p, hsa-miR-4755-3p, hsa-miR-1255b-2-3p, hsa-miR-197-3p, hsa-miR-519a-5p, hsa-miR-524-5p, hsa-miR-6845-3p, hsa-miR-382-3p, hsa-miR-501-5p, hsa-miR-4434, hsa-miR-6733-3p, hsa-miR-3938, hsa-miR-27a-5p, hsa-miR-517-5p, hsa-miR-4778-5p,
hsa-miR-769-5p, hsa-miR-3606-3p, hsa-miR-486-3p, hsa-miR-186-3p, hsa-miR-6745, hsa-miR-1252-5p, hsa-miR-4524b-3p, hsa-miR-98-3p, hsa-miR-3124-3p, hsa-miR-27b-3p, hsa-miR-4447, hsa-miR-190b-5p, hsa-miR-1288-5p, hsa-miR-4747-5p, hsa-miR-4504, hsa-miR-641, hsa-miR-135a-5p, hsa-miR-4731-3p, hsa-miR-499a-3p, hsa-miR-6731-5p, hsa-miR-4726-3p, hsa-miR-4498, hsa-miR-107, hsa-miR-548c-3p, hsa-miR-1285-3p,
hsa-miR-203a-3p, hsa-miR-4699-5p, hsa-miR-378a-3p, hsa-miR-455-3p, hsa-miR-6893-5p, hsa-miR-4783-5p, hsa-miR-6722-3p, hsa-miR-6778-3p, hsa-miR-4536-3p, hsa-miR-4760-5p, hsa-miR-3919, hsa-miR-582-5p, hsa-miR-6747-3p, hsa-miR-615-3p, hsa-miR-6758-3p, hsa-miR-4318, hsa-miR-125a-3p, hsa-miR-485-5p, hsa-miR-595, hsa-miR-3922-5p, hsa-miR-4646-5p, hsa-miR-548aq-5p, hsa-miR-7158-3p, hsa-miR-3184-3p, hsa-miR-1271-5p,
hsa-miR-6868-3p, hsa-miR-3149, hsa-miR-6512-5p, hsa-miR-4512, hsa-miR-5189-5p, hsa-miR-5699-5p, hsa-miR-3166, hsa-miR-7162-3p, hsa-miR-297, hsa-miR-6859-5p, hsa-miR-3126-5p, hsa-miR-4803, hsa-miR-7847-3p, hsa-miR-4436b-5p, hsa-miR-5683, hsa-miR-3613-3p, hsa-miR-519d-3p, hsa-miR-1227-3p, hsa-miR-429, hsa-miR-3920, hsa-miR-223-3p, hsa-miR-570-3p, hsa-miR-6788-5p, hsa-miR-513c-5p, hsa-miR-6734-3p,
hsa-miR-8063, hsa-miR-19a-5p, hsa-miR-6744-3p, hsa-miR-5585-3p, hsa-miR-4697-5p, hsa-miR-548ax, hsa-miR-4647, hsa-miR-101-3p, hsa-miR-335-5p, hsa-miR-3125, hsa-miR-6733-5p, hsa-miR-4322, hsa-miR-26b-3p, hsa-miR-890, hsa-miR-1297, hsa-miR-708-3p, hsa-miR-1272, hsa-miR-548ac, hsa-miR-136-3p, hsa-miR-1913, hsa-miR-548ak, hsa-miR-5010-3p, hsa-miR-8089, hsa-miR-432-5p, hsa-miR-4533,
hsa-miR-557, hsa-miR-10b-5p, hsa-miR-190a-3p, hsa-miR-6797-5p, hsa-miR-6134, hsa-miR-520d-3p, hsa-miR-1269a, hsa-miR-1273h-3p, hsa-miR-646, hsa-miR-519e-5p, hsa-miR-6817-5p, hsa-miR-1343-3p, hsa-miR-149-5p, hsa-miR-132-5p, hsa-miR-1-3p, hsa-miR-6832-5p, hsa-miR-6882-3p, hsa-miR-199a-3p, hsa-miR-5706, hsa-miR-4695-5p, hsa-miR-100-3p, hsa-miR-1200, hsa-miR-877-3p, hsa-miR-378g, hsa-miR-6509-3p,
hsa-miR-4469, hsa-miR-127-5p, hsa-miR-3652, hsa-miR-6505-5p, hsa-miR-4438, hsa-miR-185-5p, hsa-miR-130b-3p, hsa-miR-762, hsa-miR-6795-5p, hsa-miR-214-3p, hsa-miR-1279, hsa-miR-34a-3p, hsa-miR-4758-3p, hsa-miR-106b-5p, hsa-miR-548h-5p, hsa-miR-4772-3p, hsa-miR-6769b-5p, hsa-miR-381-3p, hsa-miR-6809-3p, hsa-miR-4496, hsa-miR-3916, hsa-miR-548az-3p, hsa-miR-4653-5p, hsa-miR-6852-3p, hsa-miR-6088,
hsa-miR-664a-3p, hsa-miR-32-3p, hsa-miR-6130, hsa-miR-150-5p, hsa-miR-6821-5p, hsa-miR-548bb-5p, hsa-miR-4789-5p, hsa-miR-3922-3p, hsa-miR-490-5p, hsa-miR-555, hsa-miR-4720-3p, hsa-miR-361-3p, hsa-miR-8087, hsa-miR-4692, hsa-miR-597-5p, hsa-miR-320b, hsa-miR-329-3p, hsa-miR-4295, hsa-miR-378b, hsa-miR-1276, hsa-miR-320e, hsa-miR-449a, hsa-miR-30a-5p, hsa-miR-92a-2-5p, hsa-miR-33b-5p,
hsa-miR-504-3p, hsa-miR-363-5p, hsa-miR-3064-3p, hsa-miR-7110-5p, hsa-miR-6833-5p, hsa-miR-5703, hsa-miR-1250-3p, hsa-miR-708-5p, hsa-miR-4666a-3p, hsa-miR-187-3p, hsa-miR-6870-5p, hsa-miR-423-5p, hsa-miR-3163, hsa-miR-132-3p, hsa-miR-6841-5p, hsa-miR-548h-3p, hsa-miR-144-3p, hsa-miR-6732-5p, hsa-miR-873-5p, hsa-miR-628-3p, hsa-miR-365b-3p, hsa-miR-7111-3p, hsa-miR-548ai, hsa-miR-4704-5p, hsa-miR-4639-5p,
hsa-miR-3179, hsa-miR-25-3p, hsa-miR-4662b, hsa-miR-1307-3p, hsa-miR-7703, hsa-miR-15b-5p, hsa-miR-483-3p, hsa-miR-182-3p, hsa-miR-1303, hsa-miR-194-3p, hsa-miR-6499-3p, hsa-miR-29b-2-5p, hsa-miR-1238-5p, hsa-miR-1909-3p, hsa-miR-3692-3p, hsa-miR-145-3p, hsa-miR-548e-3p, hsa-miR-495-3p, hsa-miR-181b-5p, hsa-miR-3689a-3p, hsa-miR-376b-3p, hsa-miR-23b-3p, hsa-miR-424-5p, hsa-miR-6758-5p, hsa-miR-1206,
hsa-miR-136-5p, hsa-miR-574-5p, hsa-miR-181d-5p, hsa-miR-520a-3p, hsa-miR-410-3p, hsa-miR-548a-5p, hsa-miR-6743-5p, hsa-miR-6752-5p, hsa-miR-1269b, hsa-miR-7854-3p, hsa-miR-4271, hsa-miR-1976, hsa-miR-5000-3p, hsa-miR-33a-3p, hsa-miR-8075, hsa-miR-568, hsa-miR-510-5p, hsa-miR-6730-5p, hsa-miR-2861, hsa-miR-511-3p, hsa-miR-6741-3p, hsa-miR-133a-3p, hsa-miR-590-3p, hsa-let-7g-3p, hsa-miR-365a-3p,
hsa-miR-4644, hsa-miR-637, hsa-miR-2277-3p, hsa-miR-7845-5p, hsa-miR-5001-5p, hsa-miR-505-5p, hsa-miR-6089, hsa-miR-211-3p, hsa-miR-613, hsa-miR-6124, hsa-miR-5682, hsa-miR-6507-3p, hsa-miR-4436a, hsa-miR-5010-5p, hsa-miR-545-3p, hsa-miR-4468, hsa-miR-302b-3p, hsa-miR-6765-5p, hsa-miR-607, hsa-miR-1301-3p, hsa-miR-6085, hsa-miR-4671-3p, hsa-miR-6757-3p, hsa-miR-4789-3p, hsa-miR-3934-3p,
hsa-miR-323a-5p, hsa-miR-765, hsa-miR-4641, hsa-miR-4735-3p, hsa-miR-194-5p, hsa-miR-1324, hsa-miR-6506-5p, hsa-miR-425-3p, hsa-miR-5587-3p, hsa-miR-6514-3p, hsa-miR-548f-3p, hsa-miR-6737-3p, hsa-miR-6849-3p, hsa-miR-105-5p, hsa-miR-6077, hsa-miR-7-5p, hsa-miR-4311, hsa-miR-548at-5p, hsa-miR-3680-3p, hsa-miR-4643, hsa-miR-3618, hsa-miR-3616-5p, hsa-miR-210-3p, hsa-miR-425-5p, hsa-miR-541-3p,
hsa-miR-4264, hsa-miR-519a-3p, hsa-miR-3690, hsa-miR-17-3p, hsa-miR-4745-5p, hsa-miR-204-5p, hsa-miR-5590-3p, hsa-miR-6770-5p, hsa-miR-362-3p, hsa-miR-20b-5p, hsa-miR-30d-5p, hsa-miR-4536-5p, hsa-miR-4530, hsa-miR-3688-3p, hsa-miR-548y, hsa-miR-218-5p, hsa-miR-4722-5p, hsa-miR-4267, hsa-miR-519b-5p, hsa-miR-6854-5p, hsa-miR-331-3p, hsa-miR-4668-3p, hsa-miR-7844-5p, hsa-miR-562, hsa-miR-548aj-5p,
hsa-miR-3913-3p, hsa-miR-4691-3p, hsa-miR-6798-5p, hsa-miR-372-3p, hsa-miR-1207-5p, hsa-miR-9500, hsa-miR-122b-3p, hsa-miR-28-5p, hsa-miR-145-5p, hsa-miR-5582-3p, hsa-miR-502-5p, hsa-miR-939-3p, hsa-miR-19b-3p, hsa-miR-6875-3p, hsa-miR-616-3p, hsa-miR-1260b, hsa-miR-579-3p, hsa-miR-493-5p, hsa-miR-654-5p, hsa-miR-3666, hsa-miR-548j-5p, hsa-miR-6780a-5p, hsa-miR-146b-5p, hsa-miR-6081, hsa-miR-5700,
hsa-miR-548ba, hsa-miR-6794-3p, hsa-miR-644a, hsa-miR-4684-5p, hsa-miR-17-5p, hsa-miR-4657, hsa-miR-4524a-3p, hsa-miR-1268a, hsa-miR-4517, hsa-miR-215-3p, hsa-miR-552-3p, hsa-miR-32-5p, hsa-miR-575, hsa-miR-4725-3p, hsa-miR-675-3p, hsa-miR-551b-5p, hsa-miR-384, hsa-miR-5196-3p, hsa-miR-19b-2-5p, hsa-miR-3136-5p, hsa-miR-7111-5p, hsa-miR-4648, hsa-miR-3675-5p, hsa-miR-5697, hsa-miR-7853-5p,
hsa-miR-1245b-3p, hsa-miR-181a-2-3p, hsa-miR-1185-2-3p, hsa-miR-328-3p, hsa-miR-6752-3p, hsa-miR-4654, hsa-miR-4328, hsa-miR-556-5p, hsa-miR-301b-3p, hsa-miR-3127-5p, hsa-miR-374a-5p, hsa-miR-548z, hsa-miR-6877-5p, hsa-miR-3133, hsa-miR-4802-3p, hsa-miR-1277-5p, hsa-miR-10a-5p, hsa-miR-629-3p, hsa-miR-4714-3p, hsa-miR-4755-5p, hsa-miR-30c-1-3p, hsa-miR-6842-5p, hsa-miR-3156-3p, hsa-miR-4732-5p, hsa-miR-30b-3p,
hsa-miR-6074, hsa-miR-585-5p, hsa-miR-539-5p, hsa-miR-4729, hsa-miR-99a-5p, hsa-let-7b-3p, hsa-miR-4707-5p, hsa-miR-3167, hsa-miR-6875-5p, hsa-miR-1468-3p, hsa-miR-30c-2-3p, hsa-miR-4312, hsa-miR-4319, hsa-miR-503-5p, hsa-miR-1225-3p, hsa-miR-6817-3p, hsa-miR-5190, hsa-miR-155-3p, hsa-miR-196b-5p, hsa-miR-6822-3p, hsa-miR-4510, hsa-miR-4486, hsa-miR-1245a, hsa-miR-6755-5p, hsa-miR-548ao-5p,
hsa-miR-152-3p, hsa-miR-500a-5p, hsa-miR-4739, hsa-miR-6734-5p, hsa-miR-550b-2-5p, hsa-miR-181c-5p, hsa-miR-6128, hsa-let-7a-2-3p, hsa-miR-4713-5p, hsa-miR-433-3p, hsa-miR-4711-5p, hsa-miR-3664-3p, hsa-miR-4804-3p, hsa-miR-665, hsa-miR-149-3p, hsa-miR-2276-3p, hsa-miR-6887-3p, hsa-miR-330-5p, hsa-miR-4534, hsa-miR-5192, hsa-miR-875-3p, hsa-miR-4309, hsa-miR-3668, hsa-miR-4781-3p, hsa-miR-668-3p,
hsa-miR-496, hsa-miR-6776-3p, hsa-miR-3976, hsa-miR-522-5p, hsa-miR-8077, hsa-miR-2467-3p, hsa-miR-4301, hsa-miR-3127-3p, hsa-miR-143-5p, hsa-miR-338-5p, hsa-miR-623, hsa-miR-4707-3p, hsa-miR-4632-5p, hsa-miR-30b-5p, hsa-miR-199b-3p, hsa-miR-642b-3p, hsa-miR-4723-5p, hsa-miR-3191-5p, hsa-miR-1914-3p, hsa-miR-513a-3p, hsa-miR-21-5p, hsa-miR-450a-1-3p, hsa-miR-4305, hsa-miR-212-5p, hsa-miR-3616-3p,
hsa-miR-3184-5p, hsa-miR-4525, hsa-miR-6873-3p, hsa-miR-382-5p, hsa-miR-4516, hsa-miR-222-3p, hsa-miR-3674, hsa-miR-24-3p, hsa-miR-199a-5p, hsa-miR-3921, hsa-miR-4714-5p, hsa-miR-1827, hsa-miR-5000-5p, hsa-miR-6768-3p, hsa-miR-570-5p, hsa-miR-1208, hsa-miR-301b-5p, hsa-miR-548as-3p, hsa-miR-181a-5p, hsa-miR-3190-3p, hsa-miR-219a-5p, hsa-miR-6764-3p, hsa-miR-4725-5p, hsa-miR-216a-5p, hsa-miR-4642,
hsa-miR-6838-3p, hsa-miR-935, hsa-miR-378c, hsa-miR-548e-5p, hsa-miR-4466, hsa-miR-199b-5p, hsa-miR-500b-3p, hsa-miR-4509, hsa-miR-3622a-3p, hsa-miR-4696, hsa-miR-3914, hsa-miR-18a-5p, hsa-miR-3529-3p, hsa-miR-3198, hsa-miR-4719, hsa-miR-3619-5p, hsa-miR-26a-1-3p, hsa-miR-1296-3p, hsa-miR-4524a-5p, hsa-miR-143-3p, hsa-miR-583, hsa-miR-4666b, hsa-miR-369-3p, hsa-miR-378e, hsa-miR-450b-5p,
hsa-miR-1305, hsa-miR-6504-5p, hsa-miR-4330, hsa-miR-6165, hsa-miR-518e-5p, hsa-miR-486-5p, hsa-miR-497-5p, hsa-miR-6127, hsa-miR-6715a-3p, hsa-miR-421, hsa-miR-1-5p, hsa-miR-3130-3p, hsa-miR-934, hsa-miR-6801-5p, hsa-miR-4649-3p, hsa-miR-4474-5p, hsa-miR-6761-5p, hsa-miR-4488, hsa-miR-1914-5p, hsa-miR-548ab, hsa-miR-802, hsa-miR-301a-5p, hsa-miR-4302, hsa-miR-6885-3p, hsa-miR-6783-3p,
hsa-miR-8057, hsa-miR-3620-5p, hsa-miR-193b-3p, hsa-miR-6772-3p, hsa-miR-2909, hsa-miR-3189-5p, hsa-miR-3202, hsa-miR-6503-3p, hsa-miR-200b-3p, hsa-miR-519b-3p, hsa-miR-7150, hsa-miR-4724-5p, hsa-miR-5582-5p, hsa-miR-3191-3p, hsa-miR-376a-3p, hsa-miR-519d-5p, hsa-miR-4251, hsa-miR-6865-5p, hsa-miR-137-3p, hsa-miR-3918, hsa-miR-192-5p, hsa-miR-6885-5p, hsa-miR-7151-5p, hsa-miR-302a-3p, hsa-miR-4698,
hsa-miR-4270, hsa-miR-6825-5p, hsa-miR-4296, hsa-miR-567, hsa-miR-501-3p, hsa-miR-519c-3p, hsa-miR-1199-5p, hsa-miR-3175, hsa-miR-451b, hsa-miR-4753-5p, hsa-miR-373-3p, hsa-miR-324-3p, hsa-miR-4538, hsa-miR-4753-3p, hsa-miR-7109-5p, hsa-miR-122-5p, hsa-miR-548am-5p, hsa-miR-30c-5p, hsa-miR-4786-5p, hsa-miR-3617-5p, hsa-miR-106a-5p, hsa-miR-6073, hsa-miR-4260, hsa-miR-3678-5p, hsa-miR-520d-5p,
hsa-miR-5692a, hsa-miR-206, hsa-miR-340-5p, hsa-miR-4511, hsa-miR-1224-3p, hsa-miR-548au-3p, hsa-miR-33a-5p, hsa-miR-4252, hsa-miR-4480, hsa-miR-4298, hsa-miR-1322, hsa-miR-3689d, hsa-miR-610, hsa-miR-216b-5p, hsa-miR-6851-5p, hsa-miR-507, hsa-miR-4801, hsa-miR-4799-5p, hsa-miR-29b-3p, hsa-miR-4672, hsa-miR-4638-5p, hsa-miR-338-3p, hsa-miR-6720-5p, hsa-miR-92b-5p, hsa-miR-7154-3p,
hsa-miR-6847-3p, hsa-miR-4761-5p, hsa-miR-5696, hsa-miR-154-3p, hsa-miR-4797-3p, hsa-miR-4793-3p, hsa-miR-642a-5p, hsa-miR-4519, hsa-miR-654-3p, hsa-miR-3611, hsa-miR-6751-3p, hsa-miR-548b-5p, hsa-miR-6721-5p, hsa-miR-6780b-5p, hsa-let-7c-3p, hsa-miR-518d-5p, hsa-miR-142-3p, hsa-miR-576-5p, hsa-miR-6801-3p, hsa-miR-655-3p, hsa-miR-31-5p, hsa-miR-29a-3p, hsa-miR-4304, hsa-miR-548t-3p, hsa-miR-211-5p,
hsa-miR-8076, hsa-miR-891a-3p, hsa-miR-940, hsa-miR-216a-3p, hsa-miR-6892-3p, hsa-miR-552-5p, hsa-miR-182-5p, hsa-miR-3678-3p, hsa-miR-767-3p, hsa-miR-20a-3p, hsa-miR-301a-3p, hsa-miR-6834-5p, hsa-miR-484, hsa-miR-1226-3p, hsa-miR-378h, hsa-miR-19b-1-5p, hsa-miR-5707, hsa-miR-140-5p, hsa-miR-4688, hsa-miR-548o-5p, hsa-miR-3925-5p, hsa-miR-4790-3p, hsa-miR-4694-3p, hsa-miR-942-5p, hsa-miR-3911,
hsa-miR-548f-5p, hsa-miR-219a-1-3p, hsa-miR-302c-3p, hsa-miR-98-5p, hsa-miR-1178-3p, hsa-miR-18b-5p, hsa-miR-636, hsa-miR-3907, hsa-miR-652-3p, hsa-miR-2681-5p, hsa-miR-6729-3p, hsa-miR-4282, hsa-miR-4744, hsa-miR-1253, hsa-miR-219a-2-3p, hsa-miR-203a-5p, hsa-miR-6760-3p, hsa-miR-559, hsa-miR-3135a, hsa-miR-15a-5p, hsa-miR-6510-5p, hsa-miR-6810-3p, hsa-miR-5586-3p, hsa-miR-6871-3p, hsa-miR-7110-3p,
hsa-miR-487a-3p, hsa-miR-7856-5p, hsa-miR-133b, hsa-miR-6083, hsa-miR-8060, hsa-miR-943, hsa-miR-544a, hsa-miR-642a-3p, hsa-miR-1292-5p, hsa-miR-4769-3p, hsa-miR-135b-5p, hsa-miR-130a-3p, hsa-miR-4310, hsa-miR-378d, hsa-miR-510-3p, hsa-miR-323b-3p, hsa-miR-548d-5p, hsa-miR-3074-5p, hsa-miR-4689, hsa-miR-339-5p, hsa-miR-3658, hsa-miR-6811-3p, hsa-miR-6778-5p, hsa-miR-4667-3p, hsa-miR-767-5p,
hsa-miR-4423-3p, hsa-miR-761, hsa-miR-148a-3p, hsa-miR-625-3p, hsa-miR-454-3p, hsa-miR-589-5p, hsa-miR-1282, hsa-miR-578, hsa-miR-4257, hsa-miR-129-5p, hsa-miR-106a-3p, hsa-let-7e-5p, hsa-miR-6756-3p, hsa-miR-4699-3p, hsa-miR-888-3p, hsa-miR-548g-5p, hsa-miR-6769a-5p, hsa-miR-1304-5p, hsa-miR-432-3p, hsa-miR-6880-5p, hsa-miR-423-3p, hsa-miR-3622b-5p, hsa-miR-548d-3p, hsa-miR-147a, hsa-miR-493-3p,
hsa-miR-5195-5p, hsa-miR-516b-5p, hsa-miR-34c-3p, hsa-miR-6749-3p, hsa-miR-483-5p, hsa-miR-330-3p, hsa-miR-632, hsa-miR-302a-5p, hsa-miR-4716-3p, hsa-miR-3153, hsa-miR-526b-3p, hsa-miR-4263, hsa-miR-4758-5p, hsa-miR-6738-5p, hsa-miR-4777-5p, hsa-miR-5088-3p, hsa-miR-5197-3p, hsa-miR-151b, hsa-miR-204-3p, hsa-miR-4740-5p, hsa-miR-6813-5p, hsa-miR-1291, hsa-miR-146a-3p, hsa-miR-625-5p, hsa-miR-4713-3p,
hsa-miR-1228-3p, hsa-miR-601, hsa-miR-541-5p, hsa-miR-1587, hsa-miR-6728-5p, hsa-miR-548c-5p, hsa-miR-335-3p, hsa-miR-1304-3p, hsa-miR-4505, hsa-miR-3679-3p, hsa-miR-4323, hsa-miR-6858-3p, hsa-miR-190a-5p, hsa-miR-148a-5p, hsa-miR-4286, hsa-miR-1265, hsa-miR-6512-3p, hsa-miR-6780a-3p, hsa-miR-4678, hsa-miR-363-3p, hsa-miR-8080, hsa-miR-195-3p, hsa-miR-3941, hsa-miR-577, hsa-miR-1233-5p,
hsa-miR-2054, hsa-let-7f-2-3p, hsa-miR-4258, hsa-miR-21-3p, hsa-miR-4762-5p, hsa-miR-3613-5p, hsa-miR-3662, hsa-miR-6076, hsa-miR-22-3p, hsa-miR-6799-5p, hsa-miR-6807-5p, hsa-miR-657, hsa-miR-4651, hsa-miR-7851-3p, hsa-miR-508-5p, hsa-miR-302e, hsa-miR-19a-3p, hsa-miR-4770, hsa-miR-3944-5p, hsa-miR-6887-5p, hsa-miR-498-5p, hsa-miR-1911-5p, hsa-miR-548au-5p, hsa-miR-191-5p, hsa-miR-196b-3p,
hsa-miR-5787, hsa-miR-548a-3p, hsa-miR-5189-3p, hsa-miR-876-5p, hsa-miR-320c, hsa-miR-96-3p, hsa-miR-1224-5p, hsa-miR-603, hsa-miR-1538, hsa-miR-361-5p, hsa-miR-451a, hsa-miR-7154-5p, hsa-miR-300, hsa-miR-942-3p, hsa-miR-548an, hsa-miR-3187-3p, hsa-miR-100-5p, hsa-miR-4757-5p, hsa-miR-6756-5p, hsa-miR-153-3p, hsa-miR-371a-3p, hsa-miR-4472, hsa-miR-4261, hsa-miR-4325, hsa-miR-548ah-5p,
hsa-miR-27a-3p, hsa-miR-6866-3p, hsa-miR-520e-3p, hsa-miR-215-5p, hsa-miR-6794-5p, hsa-miR-370-5p, hsa-miR-1185-1-3p, hsa-miR-891b, hsa-miR-6867-5p, hsa-miR-1275, hsa-miR-6832-3p, hsa-miR-3650, hsa-miR-26a-5p, hsa-miR-6763-3p, hsa-miR-4779, hsa-miR-4793-5p, hsa-miR-6844, hsa-miR-1205, hsa-miR-374c-5p, hsa-miR-6838-5p, hsa-miR-192-3p, hsa-miR-590-5p, hsa-miR-648, hsa-miR-548ag, hsa-miR-3924,
hsa-miR-4515, hsa-miR-3187-5p, hsa-miR-4773, hsa-miR-608, hsa-miR-4742-3p, hsa-miR-2276-5p, hsa-miR-491-5p, hsa-miR-328-5p, hsa-miR-3200-5p, hsa-miR-6873-5p, hsa-miR-29b-1-5p, hsa-miR-6515-3p, hsa-miR-214-5p, hsa-miR-4540, hsa-miR-3135b, hsa-miR-612, hsa-miR-664b-3p, hsa-miR-6769a-3p, hsa-miR-9-3p, hsa-miR-4324, hsa-miR-4652-5p, hsa-miR-6869-3p, hsa-miR-409-3p, hsa-miR-6890-3p, hsa-miR-325,
hsa-miR-4662a-3p, hsa-miR-7843-5p, hsa-miR-34c-5p, hsa-miR-148b-3p, hsa-miR-5589-5p, hsa-miR-153-5p, hsa-miR-126-3p, hsa-miR-6890-5p, hsa-miR-548ay-5p, hsa-miR-520g-3p, hsa-miR-4265, hsa-miR-4765, hsa-miR-4733-5p, hsa-miR-1245b-5p, hsa-miR-5693, hsa-miR-6833-3p, hsa-miR-7106-5p, hsa-miR-378f, hsa-miR-6086, hsa-miR-548ap-3p, hsa-miR-514b-5p, hsa-miR-597-3p, hsa-miR-3177-5p, hsa-miR-34b-3p, hsa-miR-1915-5p,
hsa-miR-6789-3p, hsa-miR-544b, hsa-miR-5589-3p, hsa-miR-6515-5p, hsa-miR-6824-3p, hsa-miR-3185, hsa-miR-6797-3p, hsa-miR-4274, hsa-miR-4638-3p, hsa-miR-4782-5p, hsa-miR-5590-5p, hsa-miR-4481, hsa-miR-4524b-5p, hsa-miR-4253, hsa-miR-151a-5p, hsa-miR-4492, hsa-miR-3660, hsa-miR-6891-3p, hsa-miR-7152-5p, hsa-miR-16-2-3p, hsa-miR-183-5p, hsa-miR-4763-3p, hsa-miR-3609, hsa-miR-139-5p, hsa-miR-219b-5p,
hsa-miR-4279, hsa-miR-4735-5p, hsa-miR-4465, hsa-miR-532-3p, hsa-miR-4436b-3p, hsa-miR-876-3p, hsa-miR-3176, hsa-miR-4775, hsa-miR-586, hsa-miR-138-5p, hsa-miR-1261, hsa-miR-4428, hsa-miR-3183, hsa-miR-93-5p, hsa-miR-1229-3p, hsa-miR-3157-5p, hsa-miR-4745-3p, hsa-miR-142-5p, hsa-miR-1290, hsa-miR-221-3p, hsa-miR-6785-5p, hsa-miR-4756-3p, hsa-miR-6808-5p, hsa-miR-526b-5p, hsa-miR-520h,
hsa-miR-29a-5p, hsa-miR-1237-5p, hsa-miR-4433b-3p, hsa-miR-339-3p, hsa-miR-466, hsa-miR-6835-5p, hsa-miR-515-5p, hsa-miR-518c-5p, hsa-miR-4526, hsa-miR-502-3p, hsa-miR-548ad-5p, hsa-miR-4482-3p, hsa-miR-34a-5p, hsa-miR-5581-3p, hsa-miR-489-3p, hsa-miR-5093, hsa-miR-5006-5p, hsa-miR-4448, hsa-miR-5699-3p, hsa-miR-124-3p, hsa-miR-580-3p, hsa-miR-7114-5p, hsa-miR-8059, hsa-miR-6773-3p, hsa-miR-8085,
hsa-miR-4715-3p, hsa-miR-589-3p, hsa-let-7g-5p, hsa-miR-619-3p, hsa-miR-4280, hsa-miR-5680, hsa-miR-9-5p, hsa-miR-4760-3p, hsa-miR-3686, hsa-miR-655-5p, hsa-miR-634, hsa-miR-6766-5p, hsa-miR-4306, hsa-miR-941, hsa-miR-375-3p, hsa-miR-30e-5p, hsa-miR-6133, hsa-miR-6771-5p, hsa-miR-4646-3p, hsa-miR-520f-3p, hsa-miR-448, hsa-miR-4441, hsa-miR-34b-5p, hsa-miR-4656, hsa-miR-491-3p,
hsa-miR-494-3p, hsa-miR-1179, hsa-miR-4771, hsa-miR-5187-5p, hsa-miR-542-3p, hsa-miR-520c-3p, hsa-miR-6716-5p, hsa-miR-450b-3p, hsa-miR-5196-5p, hsa-miR-3145-5p, hsa-miR-5571-5p, hsa-miR-3945, hsa-miR-656-3p, hsa-let-7a-5p, hsa-miR-548aw, hsa-miR-7112-3p, hsa-miR-18a-3p, hsa-miR-4740-3p, hsa-miR-4433b-5p, hsa-miR-548x-5p, hsa-miR-1288-3p, hsa-miR-6754-5p, hsa-miR-4645-3p, hsa-miR-4780, hsa-miR-130b-5p,
hsa-miR-6851-3p, hsa-miR-6882-5p, hsa-miR-4268, hsa-miR-4722-3p, hsa-miR-766-5p, hsa-miR-5194, hsa-miR-561-3p, hsa-miR-370-3p, hsa-miR-4769-5p, hsa-miR-4439, hsa-miR-302d-3p, hsa-miR-548b-3p, hsa-miR-1193, hsa-miR-576-3p, hsa-miR-4636, hsa-miR-5002-5p, hsa-miR-4709-3p, hsa-miR-6883-5p, hsa-miR-378a-5p, hsa-miR-6082, hsa-miR-4727-3p, hsa-miR-374b-5p, hsa-miR-4659b-3p, hsa-miR-4254, hsa-miR-3667-3p,
hsa-miR-8055, hsa-miR-6072, hsa-miR-6729-5p, hsa-miR-3665, hsa-miR-3144-5p, hsa-miR-6860, hsa-miR-1251-3p, hsa-miR-3659, hsa-miR-520b-3p, hsa-miR-20a-5p, hsa-miR-185-3p, hsa-miR-4635, hsa-miR-299-3p, hsa-miR-6870-3p, hsa-miR-378i, hsa-miR-518f-5p, hsa-miR-4649-5p, hsa-miR-7159-3p, hsa-miR-653-5p, hsa-miR-1296-5p, hsa-miR-548aa, hsa-miR-1266-5p, hsa-miR-548ap-5p, hsa-miR-6853-3p, hsa-miR-125b-5p,
hsa-miR-3978, hsa-miR-619-5p, hsa-miR-29c-3p, hsa-miR-6846-5p, hsa-miR-548bb-3p, hsa-miR-4433a-3p, hsa-miR-6079, hsa-miR-141-3p, hsa-miR-324-5p, hsa-miR-3622b-3p, hsa-miR-7977, hsa-miR-1246, hsa-miR-3129-5p, hsa-miR-5006-3p, hsa-miR-6769b-3p, hsa-miR-188-3p, hsa-miR-627-3p, hsa-miR-573, hsa-miR-569, hsa-miR-6893-3p, hsa-miR-1226-5p, hsa-miR-8485, hsa-miR-4676-5p, hsa-miR-6841-3p, hsa-miR-4284,
hsa-miR-3685, hsa-miR-92a-3p, hsa-miR-4426, hsa-miR-4749-3p, hsa-miR-766-3p, hsa-miR-4329, hsa-miR-6835-3p, hsa-miR-6842-3p, hsa-miR-5008-3p, hsa-miR-342-3p, hsa-miR-4723-3p, hsa-miR-4728-5p, hsa-miR-1260a, hsa-miR-1299, hsa-miR-6891-5p, hsa-miR-6857-3p, hsa-miR-4650-5p, hsa-miR-376a-5p, hsa-miR-367-3p, hsa-miR-4796-3p, hsa-miR-6742-3p, hsa-miR-6739-5p, hsa-miR-6818-5p, hsa-miR-548ar-5p, hsa-miR-593-5p,
hsa-miR-125a-5p, hsa-miR-5193, hsa-miR-7515, hsa-miR-3119, hsa-miR-4514, hsa-miR-3909, hsa-miR-302c-5p, hsa-miR-564, hsa-miR-6823-5p, hsa-miR-513c-3p, hsa-miR-3123, hsa-miR-1283, hsa-let-7c-5p, hsa-miR-103a-3p, hsa-miR-1183, hsa-miR-4741, hsa-miR-4276, hsa-miR-660-3p, hsa-miR-1298-3p, hsa-miR-3142, hsa-miR-4491, hsa-miR-6757-5p, hsa-miR-1286, hsa-miR-8082, hsa-miR-223-5p,
hsa-miR-769-3p, hsa-miR-4697-3p, hsa-miR-548ar-3p, hsa-miR-412-3p, hsa-miR-1251-5p, hsa-miR-6847-5p, hsa-miR-6504-3p, hsa-miR-4421, hsa-miR-6894-5p, hsa-miR-7157-5p, hsa-miR-374c-3p, hsa-miR-4668-5p, hsa-miR-675-5p, hsa-miR-6829-5p, hsa-miR-200a-3p, hsa-miR-202-5p, hsa-miR-574-3p, hsa-miR-6129, hsa-let-7a-3p, hsa-miR-1252-3p, hsa-miR-377-5p, hsa-miR-1262, hsa-miR-5698, hsa-miR-16-5p, hsa-let-7b-5p,
hsa-miR-7705, hsa-miR-3148, hsa-miR-495-5p, hsa-miR-184, hsa-miR-6804-5p, hsa-miR-5089-5p, hsa-miR-200c-3p, hsa-miR-651-3p, hsa-miR-1273h-5p, hsa-miR-320a-3p, hsa-miR-1298-5p, hsa-miR-155-5p, hsa-miR-422a, hsa-miR-4747-3p, hsa-miR-6727-3p, hsa-let-7f-5p, hsa-miR-5586-5p, hsa-miR-3173-3p, hsa-miR-196a-5p, hsa-miR-3689c, hsa-miR-6780b-3p, hsa-miR-6810-5p, hsa-miR-6862-5p, hsa-miR-6779-5p, hsa-miR-539-3p,
hsa-miR-23a-3p, hsa-miR-4736, hsa-miR-6879-5p, hsa-miR-5011-5p, hsa-miR-571, hsa-miR-3116, hsa-miR-4453, hsa-miR-6760-5p, hsa-miR-3681-3p, hsa-miR-96-5p, hsa-miR-6768-5p, hsa-miR-7151-3p, hsa-miR-6792-5p, hsa-miR-7157-3p, hsa-miR-485-3p, hsa-miR-4776-3p, hsa-miR-205-5p, hsa-miR-4795-3p, hsa-miR-128-3p, hsa-miR-6852-5p, hsa-miR-1295b-3p, hsa-miR-3689b-3p, hsa-miR-3064-5p, hsa-miR-3143, hsa-miR-186-5p,
hsa-miR-638, hsa-miR-449b-5p, hsa-miR-1249-5p, hsa-miR-7112-5p, hsa-miR-106b-3p, hsa-miR-1321, hsa-miR-596, hsa-miR-526a-5p, hsa-miR-5681b, hsa-miR-520g-5p, hsa-miR-523-5p, hsa-miR-188-5p, hsa-miR-4531, hsa-let-7f-1-3p, hsa-miR-5585-5p, hsa-miR-499b-3p, hsa-miR-519c-5p, hsa-miR-217-5p, hsa-miR-6878-3p, hsa-miR-4539, hsa-miR-6748-3p, hsa-miR-3671, hsa-miR-4731-5p, hsa-miR-4293, hsa-miR-1972,
hsa-miR-92b-3p, hsa-miR-4665-5p, hsa-miR-5687, hsa-miR-6878-5p, hsa-miR-6879-3p, hsa-miR-6856-5p, hsa-miR-8064, hsa-miR-374a-3p, hsa-miR-5580-3p, hsa-miR-4700-5p, hsa-miR-548ae-5p, hsa-miR-383-5p, hsa-miR-520c-5p, hsa-miR-764, hsa-miR-6786-3p, hsa-miR-592, hsa-miR-512-3p, hsa-miR-3120-3p, hsa-miR-4693-3p, hsa-miR-296-3p, hsa-miR-6735-5p, hsa-miR-744-5p, hsa-miR-2116-3p, hsa-miR-548w, hsa-miR-8079,
hsa-miR-4670-3p, hsa-miR-4768-3p, hsa-miR-4786-3p, hsa-miR-6815-5p, hsa-miR-4727-5p, hsa-miR-30a-3p, hsa-miR-4430, hsa-miR-195-5p, hsa-miR-3939, hsa-miR-4667-5p, hsa-miR-4471, hsa-miR-548as-5p, hsa-miR-8061, hsa-miR-598-3p, hsa-miR-326, hsa-miR-92a-1-5p, hsa-miR-6848-5p, hsa-miR-4756-5p, hsa-miR-4768-5p, hsa-miR-6781-5p, hsa-miR-548i
